# GLI4 (GLI family zinc finger 4)

Organism: Homo sapiens
Source: ChEA3 tissue library, urinary
Content: genes co-expressed with the factor in samples of this tissue

Co-expressed genes (300):
TMEM259, UCKL1, RAB40C, RHOT2, TMEM175, HDAC10, RFNG, SPPL2B, ZFTRAF1, HEXD, YJU2B, LRRC24, CLASRP, ATG4B, GET4, BRAT1, ARHGAP39, KIFC2, SELENOO, SNRNP70, TAF6L, SPSB3, PCED1A, ULK1, NPEPL1,
ZFPM1, SLC75A1, FAAP100, MED25, PNKP, ZNF517, SSBP4, BTBD2, ZNF580, CRTC1, ACAP3, UBALD1, ATP13A1, PCSK4, MIGA2, PACS2, INTS15, GPR137, CTBP1, C1orf159, GAK, OGFR, IDUA, TAF1C, FIZ1,
CENPT, SCNN1D, CC2D1A, MAPK8IP3, PTOV1, INPPL1, PPP1R12C, RHPN1, NPDC1, INAFM1, MAP2K7, HSF1, SCRIB, IRF3, SGSM3, QTRT1, BICRA, APBB3, SCX, CAPN10, LMF2, SH2B1, CLCN7, ADCK5, ADAMTS13,
XAB2, LRCH4, REXO1, RABEP2, IZUMO4, ZNF784, MAMDC4, GTPBP6, TUBG2, ANO8, MIB2, KAT2A, FZR1, TNK2, WASH7P, HMG20B, CSNK1G2, TCEA2, TYK2, CHKB, DMPK, MYL5, MAFK, RING1, ZNF692,
ZNF837, TBC1D3L, CPSF1, DGAT1, ZDHHC8, ASPSCR1, NPRL3, MATCAP1, TRAF4, TMEM94, PICK1, FBRSL1, LEMD2, RHBDL1, SIN3B, ZNF865, AKAP17A, MVB12A, TEPSIN, ZNF579, BRF1, WASH2P, MEF2B, PRR22, WASH3P,
ZC3H3, USF2, UNK, TSNARE1, ARRDC1, ABHD17A, PILRB, ADM5, AKAP8L, ZNF446, DXO, ZACN, TELO2, MAN2C1, MBD6, D2HGDH, ERF, SHARPIN, FBXL6, LCAT, FAM193B, RFX1, WASH6P, PIDD1, SRF,
LENG8, RP11-274B21.3, FAM156B, SIX5, INO80E, SF3A2, AGER, STK11, FO538757.1, GIGYF1, MED16, LMF1, FHIP2B, MLLT1, RP4-669L17.8, SIRT6, MZF1, PLA2G6, ZNF358, PIGQ, ZFYVE27, USP20, SART1, STX10, LRRC14,
CDK10, HGS, SYMPK, PPP2R3B, EBF4, ENKD1, SH3GLB2, ATG4D, PIAS4, PI4KAP2, CCER2, NOXA1, ABCD1, NELFA, TBKBP1, NPIPB11, DCAF15, ZNF444, NR2F6, RCE1, STK11IP, ABHD16B, ARFGAP1, MAEA, ZNF316,
CHTF18, ARHGAP33, EML3, SDR39U1, CEP131, PPIL2, SLC38A10, ATN1, WASHC1, MTA1, YJEFN3, STARD3, TSC2, AL513523.1, AL513523.2, PPP1R16A, MAF1, PLPPR2, CAMSAP3, TRAPPC14, RAB11B, CYTH2, CDK5RAP3, MUS81, E4F1,
PPP6R2, MIDN, ABCA2, TRABD, PRKD2, OSBPL7, PPP1R37, MAP2K2, ATAT1, VPS37C, ALDH16A1, VPS9D1, TLE5, KLHL22, EXD3, ZNF276, RP11-5A19.5, GPAA1, ATXN7L2, NECAB3, TLE2, AKT1S1, FOXP4, NCKAP5L, RAI1,
ZFYVE19, CCDC154, GGA1, TAFAZZIN, SARS2, C8orf82, GDI1, DHPS, AC138969.4, TMEM86B, RNPEPL1, NSUN5P2, RP13-608F4.5, PTMS, DGKQ, INTS1, PIP5K1C, TMEM129, CDK9, PI4KAP1, STXBP2, LPAR2, SPATA2L, ZNF513, PRKCSH,
POLRMT, SHC2, KLC2, ZBTB48, EGFL8, CCDC61, HOOK2, GABBR1, RP11-231C14.4, PLA2G4B, CEP170B, B4GALNT4, FAM234A, PCNX3, DVL3, SEMA6C, ATXN2L, DENND6B, LRP5, KRABD3, IRF2BP1, ATF6B, CIC, CLDN15, KB-1269D1.8
